embryonic retina morphogenesis in camera-type eye
Rattus norvegicus, Gene Ontology annotations

The process in which the anatomical structure of the retina is generated and organized in a camera-type eye during the embryonic life stage.

Identifier: GO:0060059
Parent terms: is a embryonic morphogenesis; part of retina morphogenesis in camera-type eye
Aspect: biological process
Evidence codes: IEA electronic annotation; ISO sequence orthology; ISS sequence or structural similarity

Genes annotated directly (8):
- Cdon (cell adhesion associated, oncogene regulated): acts upstream of or within, ISO
- Hipk1 (homeodomain interacting protein kinase 1): involved in, ISO
- Hipk2 (homeodomain interacting protein kinase 2): involved in, ISO
- Lhx1 (LIM homeobox 1): involved in, ISS; IEA; ISO
- Lrp6 (LDL receptor related protein 6): acts upstream of or within, ISO
- Prox1 (prospero homeobox 1): involved in, IEA; ISO
- Prox2 (prospero homeobox 2): involved in, IEA
- Rbp4 (retinol binding protein 4): involved in, ISO
